HPO Gene-Disease Associations
Organism: Homo sapiens
Source: Harmonizome
Phenotype-causing gene mutations of human phenotypes from disease knowledgebases

LMNA, WNT10A, ZMPSTE24 (bird-like facies)
CREBBP, FGFR3, FLNA, GPSM2, RAB23, RUNX2 (abnormality of the foramen magnum; Any abnormality of the foramen magnum. (Human Phenotype Ontology, HP_0002699))
GDF5 (enlarged epiphysis of the middle phalanx of the 2nd finger)
BMP2, BMPR1B, GDF5 (abnormality of the epiphyses of the 2nd finger; Abnormality of one or all of the epiphyses of the proximal, middle, and distal phalanges of the 2nd finger. (Human Phenotype Ontology, HP_0006263))
ARSB (anterior wedging of l1; An abnormality of the shape of the lumbar vertebra L1 such that it is wedge-shaped (narrow towards the front). (Human Phenotype Ontology, HP_0008432))
HSPG2 (long eyelashes in irregular rows)
GBA1 (decreased beta-glucocerebrosidase protein and activity; An enzyme that hydrolyzes beta-glucosides in cerebrosides. (Human Phenotype Ontology, HP_0003656))
CTDP1 (acute rhabdomyolysis; An acute form of rhabdomyolysis. (Human Phenotype Ontology, HP_0008942))
FGF23, GALNT3, KL (conjunctival whitish salt-like deposits; The presence of whitish deposits in the conjunctiva resembling salt. May be related to calcinosis. (Human Phenotype Ontology, HP_0007799))
COL3A1, LMNA, NOTCH2, WNK1, ZMPSTE24 (osteolytic defects of the phalanges of the toes)
NOG (symphalangism affecting the proximal phalanges of the hand)
TSC1, TSC2 (achromatic retinal patches; Areas of the retina lacking pigmentation. (Human Phenotype Ontology, HP_0009727))
DGUOK, PKHD1 (periportal fibrosis; The presence of fibrosis affecting the interlobular stroma of liver. (Human Phenotype Ontology, HP_0001405))
PROM1 (macular retinal pigment epithelial mottling; Mottled (spotted or blotched with different shades) pigmentary abnormality of the macula lutea. (Human Phenotype Ontology, HP_0007793))
SUCLA2, TK2 (loss of ability to walk in early childhood)
IL2RG (recurrent bacterial meningitis; An increased susceptibility to bacterial meningitis as manifested by a medical history of recurrent episodes of bacterial meningitis. (Human Phenotype Ontology, HP_0007274))
ACADVL, FKRP, PFKM, PGK1, PHKA1 (exercise-induced myoglobinuria; Presence of myoglobin in the urine following exercise. (Human Phenotype Ontology, HP_0008305))
FGFR2 (anomalous tracheal cartilage)
USH1G (hypoplasia of the nasal bone; Underdevelopment of the nasal bone. (Human Phenotype Ontology, HP_0004646))
RNU4ATAC (absent knee epiphyses)
GK, PDE11A, PRKAR1A (adrenocortical abnormality)
GJC2 (demyelinating motor neuropathy; Demyelination of peripheral motor nerves. (Human Phenotype Ontology, HP_0007220))
NOG, TFAP2B (symphalangism of the 5th finger; Fusion of two or more bones of the 5th finger. (Human Phenotype Ontology, HP_0004218))
MPZ, MTMR2, NEFL, PMP22, SOX10 (peripheral hypermyelination; Increased amount of peripheral myelination. (Human Phenotype Ontology, HP_0030173))
DYM (irregular ossification of the humeral epiphyses)
LMBR1, RECQL4, SALL4 (aplasia of metacarpal bones; Developmental defect associated with absence of one or more metacarpal bones. (Human Phenotype Ontology, HP_0010048))
FIGLA, LHCGR, NR5A1 (sex-limited autosomal dominant)
FGF10, FGFR2, FGFR3 (hypoplastic lacrimal duct)
PTPN11 (aplasia of the ovary; Aplasia, that is failure to develop, of the ovary. (Human Phenotype Ontology, HP_0010463))
ABCC6 (premature occlusive vascular disease)
